Gene set: PMC6962646-mmc2.xlsx-StemCell Genesets 2018-AURKB AURKB
Species: Homo sapiens
Database: Enrichr library Rummagene kinases
Study: PMC6962646
Set type: gene sets mined from supplementary tables of open-access papers
Resource: https://rummagene.com/

Genes (118):
AVP, ARHGAP6, TSPAN32, SNRPN, NHERF2, MS4A6E, CD3G, CDC20B, CADM1, IRAG2, FBXO3, FTH1, LTF, TGM2, CD5, MYO16, RPS8, ANP32CP, USP10, AHSP, LTB, ITGB3, RSAD2, ITLN1, CTSG,
EMB, PKIB, CD2, ABCB9, KRT23, FPR1, IGFBP7, CD3D, PPP1R16B, VCAN, MPO, SRPK3, TBC1D8, HP, PLPP3, ARRDC4, GASK1B, S100A9, PRSS1, SLC4A1, PITX1, ABCG2, EBF1, PRSS3, FCN1,
ELF4, RRAGD, CD48, ABCB1, USP7, CDK1, PF4V1, SNURF, ADAM15, BANK1, ZIC1, HOXA5, AASDHPPT, FCRL1, CD7, PSMD6, MCTP1, FCRL2, SGK3, FERMT2, PCNA, MS4A6A, ITK, EIF5AL1, KRT18,
FCMR, HPR, LGALS2, MKI67, RRM2, ABCA13, HES7, MN1, ZFPM1, C8orf44-SGK3, DACH1, FHIP2A, MYCT1, EPB42, PPIL6, PRSS57, NCOR2, PF4, ITLN2, G3BP2, PRSS2, LYZ, ABHD14A, SLC7A7, ABCG1,
APOLD1, ENPP2, PTPRO, ZMAT3, PRSS3P2, RBPMS, AK2, FCN2, KIT, IL33R, MMRN1, EIF5A, ALCAM, CD247, MST1R, NPR3, SMC1A, ANP32A
